# hypertension (part 2 of 2)

Organism: Mus musculus
Source: Rat Genome Database disease ontology annotations
Further genes annotated only to more specific terms: 360
Evidence codes: EXP inferred from experiment; IAGP association of genotype and phenotype; IDA direct assay; IEP expression pattern; IMP mutant phenotype; ISO sequence orthology

An artery disease characterized by chronic elevated blood pressure in the arteries.

Genes annotated directly, continued:
- Htr2b: ISO from CTD PMID:8627522
- Htra1: ISO PMID:21682878
- Icam1: ISO from CTD PMID:12149661; ISO PMID:18619052
- Ier3: ISO from CTD PMID:20713914
- Ifih1: ISO from ClinVar PMID:25741868
- Igf1: ISO PMID:15996002; ISO from CTD PMID:19502719; ISO PMID:8418983 | severity, ISO PMID:16431135
- Igf1r: ISO PMID:21854769
- Igfbp2: ISO PMID:9396554
- Ikbkb: ISO from CTD PMID:27659729 | treatment, ISO PMID:19246475
- Il10: ISO PMID:19398662
- Il17a: ISO PMID:26502942
- Il1b: ISO PMID:15894892; ISO PMID:15990729; ISO PMID:21173343; 1 more
- Il1rn: ISO PMID:11585563 | susceptibility, ISO PMID:11840488
- Il6: ISO PMID:19043252; ISO PMID:26502942; ISO from CTD PMID:27292124 | susceptibility, ISO PMID:12846758
- Il6ra: severity, ISO PMID:11778537
- Il6st: severity, ISO PMID:11778537
- Inppl1: ISO from CTD PMID:15220217; ISO PMID:15220217
- Ins2: EXP from CTD PMID:29211853; ISO from CTD PMID:18360027; ISO PMID:9095092
- Invs: ISO PMID:19177160
- Itga9: susceptibility, ISO PMID:20479155
- Itgav: ISO PMID:16380536
- Itm2b: ISO from CTD PMID:22228705
- Jun: ISO PMID:11358932; ISO from CTD PMID:24039778
- Kcna3 (potassium voltage-gated channel, shaker-related subfamily, member 3): ISO PMID:24524604
- Kcna5: ISO PMID:11358947
- Kcnab1 (potassium voltage-gated channel, shaker-related subfamily, beta member 1): ISO PMID:11358947
- Kcnj1: ISO from CTD PMID:22228705
- Kcnj11: ISO PMID:15964031
- Kcnj8: ISO PMID:16051697
- Kcnmb1: ISO PMID:14551242; ISO PMID:16293791; ISO PMID:16814121; 1 more
- Kcnn4: ISO PMID:24524604; ISO PMID:26502942 | ameliorates, ISO PMID:25715999
- Kcnq1: ISO PMID:16368876
- Kdr: ISO PMID:15838270 | treatment, ISO PMID:20630084
- Kif6: susceptibility, ISO PMID:34961832
- Kl: ISO PMID:10892340 | treatment, IMP PMID:23225045; ISO PMID:21051829
- Klk1 (kallikrein 1): ISO from CTD PMID:14568997; ISO PMID:15809361 | susceptibility, ISO PMID:15905889
- Klk1b3: ISO PMID:15809361
- Klkb1: ISO PMID:12716755
- Kng1 (kininogen 1): ISO from CTD PMID:7027322
- Kras: IDA PMID:15864294
- Kynu: ISO PMID:11924719
- Ldha (lactate dehydrogenase A): treatment, ISO PMID:31572179
- Lep: ISO from CTD PMID:12050272; ISO PMID:19204185; ISO PMID:20059648
- Lepr: ISO PMID:10999797; ISO from CTD PMID:22949526 | disease progression, ISO PMID:27465994
- Lgals3 (lectin, galactose binding, soluble 3): treatment, ISO PMID:23117656
- Lhb: ISO from CTD PMID:6350720
- Lipe: ISO PMID:17318300
- Lipg: ISO PMID:15914124
- Lox: ISO PMID:8562290
- Lpl: ISO PMID:16132104; ISO from CTD PMID:22228705
- Lrp2: ISO PMID:10919857
- Ltf: ISO from CTD PMID:24587916
- Map1lc3a: ISO PMID:23499735
- Mapk8: ISO PMID:15302844
- Mas1: ISO PMID:21040717
- Mc2r: ISO from CTD PMID:11082157
- Mcpt1: EXP from CTD PMID:11416217
- Mdh1: ISO from CTD PMID:22228705
- Mfn2: ISO PMID:25464244 | treatment, ISO PMID:27847271
- Mif: ISO PMID:19799867
- Mir145a: ISO PMID:23339529
- Mir214: ISO PMID:30049682 | treatment, ISO PMID:30049682
- Mme: treatment, ISO PMID:12011651
- Mmp1a: ISO PMID:15363819; ISO PMID:19506087
- Mmp1b: ISO PMID:15363819; ISO PMID:19506087
- Mmp2: ISO PMID:16840178; ISO PMID:17977875; ISO from CTD PMID:18836702
- Mmp7: ISO PMID:19398663 | treatment, IMP PMID:19398663
- Mmp9: ISO PMID:15363819; ISO PMID:16840178; ISO PMID:17977875; 1 more | susceptibility, ISO PMID:16780738
- Mov10: susceptibility, ISO PMID:24338417
- Moxd2: EXP from CTD PMID:3814904
- Msx2: ISO PMID:18270471
- Mtor: ISO from CTD PMID:19289642; ISO PMID:23323219
- Mtpn: ISO PMID:12031792; ISO PMID:12419325
- Mtr: ISO PMID:15148588
- Mttp: onset, ISO PMID:16328015
- Mybph: ISO PMID:23460292
- Myd88: ISO from CTD PMID:27292124
- Myh7: ISO from CTD PMID:32147540; ISO PMID:9686760
- Myo6: ISO PMID:16107581
- Myod1: ISO PMID:22076133
- Ncf1: ISO from CTD PMID:16331104
- Ncf2: ISO PMID:19307699
- Nedd4l: ISO from CTD PMID:18524855
- Nfe2l2: ISO from CTD PMID:32165127 | treatment, ISO PMID:23528973; ISO PMID:23775684
- Nfkbia: treatment, ISO PMID:19246475
- Ngf: ISO PMID:10797303
- Ngfr: ISO PMID:8762194
- Nherf1 (NHERF family PDZ scaffold protein 1): ISO PMID:15311100
- Nherf2: ISO PMID:15311100; ISO from CTD PMID:22228705
- Nisch: ISO PMID:12021582
- Nos1: ISO PMID:15775788; ISO PMID:15913838; ISO PMID:16093913; 2 more | treatment, ISO PMID:23201071; ISO PMID:31489946
- Nos2: ISO PMID:15773227; ISO from CTD PMID:18605955
- Nos3 (nitric oxide synthase 3, endothelial cell): ISO from CTD PMID:11457755; ISO PMID:11882615; ISO PMID:18047920; 2 more | treatment, ISO PMID:29084084; ISO PMID:29285068; ISO PMID:31489946
- Nox1: ameliorates, IMP PMID:16246966
- Nox4: ISO PMID:18418428; ISO PMID:26644237; ISO from CTD PMID:27659729
- Nphp3: ISO PMID:19177160
- Nppa: IAGP from MouseDO; ISO from CTD PMID:12940879; ISO PMID:20139323
- Nppb: ISO PMID:11897768; ISO from CTD PMID:19219041 | susceptibility, ISO PMID:17554401 | treatment, ISO PMID:21403100
- Nppc: ISO PMID:12452325 | severity, ISO PMID:11775888
- Npr1 (natriuretic peptide receptor 1): ISO PMID:12511524; ISO from CTD PMID:20881240
- Npr3: ISO PMID:12872042
- Nptn (neuroplastin): ISO from CTD PMID:22228705
- Npy: ISO PMID:11689216; ISO PMID:15699473; ISO PMID:18835922
- Npy1r: ISO PMID:15699473
- Nqo1: susceptibility, ISO PMID:25529925 | treatment, ISO PMID:21502369
- Nr2f2 (nuclear receptor subfamily 2, group F, member 2): ISO PMID:25687237
- Nr3c1: IMP PMID:20659135; ISO from CTD PMID:18434569; ISO PMID:20674672
- Ntm: treatment, ISO PMID:34231218
- Nudt1: ISO PMID:17280880
- Ogg1: susceptibility, ISO PMID:25529925
- Olr1: ISO from CTD PMID:22352330; ISO PMID:9494115
- Opa1: ISO PMID:24388463
- Orai1: ISO from CTD PMID:19897708
- Oxsr1 (oxidative-stress responsive 1): ISO from CTD PMID:22949526
- Oxt: ISO PMID:16157794; ISO from CTD PMID:18562099; ISO PMID:18562099
- Oxtr (oxytocin receptor): ISO PMID:16157794
- Pappa: ISO PMID:12224070
- Pdgfb: ISO PMID:8869081
- Pdgfra: ISO PMID:1657776
- Pdgfrb: ISO PMID:12047046; ISO PMID:1657776
- Pgf: ISO PMID:12808329
- Pik3r1: ISO PMID:18300869; ISO PMID:19015400
- Pin1: IMP PMID:21810655
- Pkm: treatment, ISO PMID:31572179
- Plat: ISO from CTD PMID:22352330
- Plcd1: ISO PMID:1313006; ISO PMID:17198910
- Plekha7: ameliorates, ISO PMID:25136115
- Plg: ISO from CTD PMID:6383834
- Pnmt: ISO PMID:14553966; ISO PMID:20378607
- Pomc: ISO from CTD PMID:10100081
- Pon1: ISO PMID:32034489
- Postn (periostin, osteoblast specific factor): ISO PMID:21712488
- Ppara: ISO from CTD PMID:16054168; ISO PMID:19763017 | treatment, ISO PMID:15967866; ISO PMID:31489946
- Pparg: ISO PMID:12923396; ISO from CTD PMID:15199296; ISO PMID:15970297; 3 more
- Ppbp: ISO from CTD PMID:15513305
- Ppia: ISO PMID:32496587
- Prkar1b: IAGP PMID:11161799
- Prkca (protein kinase C, alpha): ISO PMID:15792354
- Prkcb: ISO PMID:15804434
- Prkcd: IEP PMID:10756122; ISO PMID:15792354; ISO from CTD PMID:23973649
- Prkce: ISO PMID:15792354
- Prkg1: ISO PMID:14512447
- Prlhr: ISO PMID:14691196
- Proc: ISO from CTD PMID:22352330
- Pten: ISO from CTD PMID:15646324
- Ptgdr: ISO PMID:31587572
- Ptgds: ISO PMID:11882588
- Ptgis: ISO PMID:10577996; ISO PMID:12372404; ISO PMID:18056786 | susceptibility, ISO PMID:17070428
- Ptgr1: ISO PMID:23172924
- Ptgs2: ISO from CTD PMID:14757778; ISO PMID:15775781; ISO PMID:16467505
- Pth: ISO from CTD PMID:1930854; ISO PMID:23460043
- Ptk2: ISO PMID:12732587; ISO PMID:21068519
- Ptk2b: ISO PMID:21068519 | susceptibility, ISO PMID:18075463
- Ptpn1: ISO from CTD PMID:28899902 | treatment, ISO PMID:29562733; ISO PMID:29859467
- Ptprc: ameliorates, ISO PMID:25715999
- Ptprd: treatment, ISO PMID:26425837
- Ptprj: ISO PMID:15710778
- Ptpru: susceptibility, IAGP PMID:11086029
- Qdpr (quinoid dihydropteridine reductase): ISO PMID:19743417
- Rad51: treatment, ISO PMID:24239235
- Rag1: ISO PMID:23364523
- Ralbp1: ISO from CTD PMID:23821548
- Ramp2: ISO PMID:11600589; ISO PMID:16450076 | susceptibility, ISO PMID:15797661
- Rasgrp3: ISO PMID:19421330
- Rbfox2: ISO PMID:28993448
- Rbp4 (retinol binding protein 4, plasma): ameliorates, IMP PMID:25911613; ISO PMID:21365528 | sexual dimorphism, ISO PMID:20798476
- Reg3g: ISO from CTD PMID:27798352
- Rela: ISO PMID:16840655; ISO from CTD PMID:19018797
- Ren1: IEP PMID:22493079; IMP PMID:22681982; ISO from CTD PMID:1071603; 2 more | treatment, ISO PMID:30127255
- Ren2: EXP from CTD PMID:12512695
- Resp18: ISO PMID:29570433
- Retn: ISO PMID:12629116
- Rffl: ISO PMID:21357277
- Rgs2: IMP PMID:14608379; ISO from CTD PMID:1798635; ISO PMID:17986358
- Rgs4: treatment, ISO PMID:21825230
- Rgs5 (regulator of G-protein signaling 5): ISO from CTD PMID:1798635 | treatment, ISO PMID:21825230
- Rhoa: ISO PMID:17620967
- Rnls: IMP PMID:21178975; ISO PMID:21617193; ISO PMID:21964580
- Rnpep (arginyl aminopeptidase (aminopeptidase B)): ISO PMID:3001599; ISO PMID:9660082
- Rps6kb1: ISO from CTD PMID:19289642
- S100b: ISO PMID:21130083
- S1pr1 (sphingosine-1-phosphate receptor 1): disease progression, ISO PMID:17938382
- Scnn1a: ISO from CTD PMID:11752024 | onset, ISO PMID:23959560
- Scnn1b: ISO from CTD PMID:15174897 | onset, ISO PMID:23959560
- Scnn1g: ISO from CTD PMID:15198480 | onset, ISO PMID:23959560
- Selp: ISO from CTD PMID:15513305
- Serpine1: ISO PMID:11907153; ISO from CTD PMID:21051829; ISO PMID:8355419 | treatment, ISO PMID:16645728
- Serpine2: ISO PMID:12524238
- Serpinf2: ISO PMID:9361364
- Sgk1: susceptibility, ISO PMID:16221215
- Sh2b3: ISO PMID:25776069
- Sirt6: exacerbates, IMP PMID:30894089
- Slc12a2 (solute carrier family 12, member 2): ISO PMID:15020309; ISO from CTD PMID:17259435; ISO PMID:21814290
- Slc12a3: ISO from CTD PMID:18480177
- Slc26a4: IMP PMID:17120771
- Slc2a1: ISO PMID:12771048
- Slc2a3: ISO PMID:7598707
- Slc4a4: ISO PMID:15340004
- Slc5a2 (solute carrier family 5 (sodium/glucose cotransporter), member 2): ISO PMID:14506074
- Slc6a18: ISO from CTD PMID:15121838
- Slc6a19: ISO PMID:17264310
- Slc6a2: ISO PMID:17124432; ISO from CTD PMID:22533655
- Slc6a3: ISO PMID:9074541
- Slc8a1: ISO PMID:15785003; ISO PMID:15824464; ISO PMID:16343576
- Slc9a3: ISO PMID:12372791
- Sod1: IDA PMID:16864745; IMP PMID:19403858; ISO PMID:16716903; 2 more | treatment, ISO PMID:16716903; ISO PMID:31572179
- Sod2: ISO from CTD PMID:11834524; ISO PMID:16716903
- Sod3: IDA PMID:16864745; ISO PMID:12600899; ISO from CTD PMID:16864745
- Sqstm1: ISO PMID:23499735
- Src: ISO PMID:16157790
- Srf: ISO PMID:16822834
- Sst: ISO PMID:17928643
- Stim1: ISO from CTD PMID:19897708
- Stk11: ISO from CTD PMID:19289642
- Stk39: ISO from CTD PMID:22949526
- Sts: ISO PMID:8539776
- Tac2: ISO PMID:2478257
- Tacr1: ISO from CTD PMID:21294877
- Tacr3: ISO PMID:2471579
- Tbxas1: ISO PMID:16192456; ISO PMID:9370383
- Tgfb1: ISO from CTD PMID:11682445; ISO PMID:11682445; ISO PMID:11907153; 4 more
- Tgm2: ISO from CTD PMID:17898543
- Th (tyrosine hydroxylase): ISO PMID:16650497; ISO from CTD PMID:27659729 | susceptibility, ISO PMID:16636198
- Thbd: ISO PMID:12611420; ISO PMID:16095049; ISO PMID:17401180 | treatment, ISO PMID:14737039
- Timp1: ISO PMID:17977875; ISO PMID:19506087; ISO from CTD PMID:21051829
- Tjp2: ISO PMID:17234953
- Tlr3: ISO from CTD PMID:35247710
- Tlr4: ISO from CTD PMID:27292124
- Tnf: ISO from CTD PMID:18605955; ISO PMID:9590569 | ameliorates, ISO PMID:25715999 | treatment, ISO PMID:16415373
- Tnfrsf11b: severity, ISO PMID:22050177
- Tph2: ISO PMID:36169206
- Tpm1: ISO from CTD PMID:22228705
- Trf: ISO PMID:14974364
- Trh: ISO PMID:17227965; ISO from CTD PMID:6350720
- Trhr: ISO PMID:11566956
- Trp53: ISO from CTD PMID:22228705
- Trpc3 (transient receptor potential cation channel, subfamily C, member 3): ISO from CTD PMID:17351372
- Trpc5: ISO from CTD PMID:17351372
- Ucn: ISO PMID:16915033; ISO from CTD PMID:20237592
- Ucn2: ISO PMID:19204182
- Ucp1: ISO PMID:17635070
- Ucp2: ISO PMID:15106800; ISO from CTD PMID:16685210 | treatment, ISO PMID:20404217
- Ucp3: ISO PMID:10994754
- Ugcg: treatment, ISO PMID:23528973
- Umod: ISO from CTD PMID:22228705
- Uts2: ISO PMID:15201550; ISO from CTD PMID:16160878
- Uts2r: ISO PMID:14621188
- Vav3: ISO from CTD PMID:21115475
- Vcam1: ISO from CTD PMID:11834524; ISO PMID:19080338; ISO PMID:20569722 | disease progression, ISO PMID:17938382
- Vdr: ISO from CTD PMID:11335187
- Vegfa: ISO PMID:16164572 | treatment, ISO PMID:20630084
- Vhl: ISO PMID:12500216
- Vwf: ISO from CTD PMID:12149661 | treatment, ISO PMID:14737039
- Wnk1 (WNK lysine deficient protein kinase 1): ISO from CTD PMID:22949526
- Wnk4: ISO from CTD PMID:22949526
- Xdh: ISO PMID:12826072; ISO PMID:18712049 | treatment, ISO PMID:18728266; ISO PMID:23746952
- Xrcc1: susceptibility, ISO PMID:25529925
- Xrcc3: susceptibility, ISO PMID:25529925
- Ywhaz: treatment, ISO PMID:22984478

Shown not to apply (22):
- Chga : no association, ISO PMID:20113265
- Klk1 : no association, ISO PMID:15167446
- Nos3 : no association, ISO PMID:10981549
- Ccl28 : no association, ISO PMID:16840655
- Agt : no association, ISO PMID:16514903
- Lta (lymphotoxin A): no association, ISO PMID:15533732
- Alad : no association, ISO PMID:11335187
- Add2 : no association, ISO PMID:16497648
- Adora2a : no association, ISO PMID:15257174
- Adrb2 : no association, ISO PMID:17221209
- Htr2a : no association, ISO PMID:15659047
- Pnmt : no association, ISO PMID:17645789
- Adra2a : no association, ISO PMID:16636200
- Sgk1 : no association, ISO PMID:15304560
- Clcnkb : no association, ISO PMID:16003175
- Fmo3 : no association, ISO PMID:16324215
- Wnk4 : no association, ISO PMID:12642508
- Tgfb3 (transforming growth factor, beta 3): no association, ISO PMID:15924806
- Agtr1a : no association, ISO PMID:9456365
- Adora1 : no association, ISO PMID:15257174
- Aldh2 : no association, ISO PMID:12484509
- Gnb3 : no association, ISO PMID:16908025

Identifier: DOID:10763
Synonyms: high blood pressure; high blood pressures; HTN; hyperpiesia; vascular hypertensive disorder
Parent terms: is a artery disease
Child terms with annotated genes: hypertension and brachydactyly syndrome (1); malignant hypertension (8); essential hypertension (49); secondary hypertension (90); hypertensive retinopathy (2); pulmonary hypertension (326); Pregnancy-Induced Hypertension (173); Hypertension, Early-Onset, Autosomal Dominant, with Severe Exacerbation in Pregnancy (1); Masked Hypertension (1); Hypertension Resistant to Conventional Therapy (2); Diastolic Hypertension, Resistance to (1); Hypomagnesemia, Hypertension, and Hypercholesterolemia, Mitochondrial (1)
